Disease: endometriosis
Species: Rattus norvegicus
Database: Rat Genome Database disease ontology annotations
Description: A female reproductive system disease characterized by the growth of endometrial tissue outside the uterine body.
Identifier: DOID:289
Synonyms: ENDO1; endometrioma; endometriomas; endometrioses
Parent terms: is a female reproductive system disease
Child terms with annotated genes: endometriosis of pelvic peritoneum (1); endometrial cancer (8106); endometriosis of uterus (4)
Further genes annotated only to more specific terms: 7992
Evidence codes: IDA direct assay; IEP expression pattern; IMP mutant phenotype; ISO sequence orthology; ISS sequence or structural similarity

Genes annotated directly (209):
- Ptk2: ISO PMID:17543958
- Cxcl13: ISO from CTD PMID:30579999
- Tnc: ISO from CTD PMID:20864642
- Mmp9: IEP PMID:20085636
- Ptpn22: ISO PMID:20070289
- Ccl1: ISO from CTD PMID:30579999
- Itgb8 (integrin subunit beta 8): ISO from CTD PMID:20864642
- Ntrk3 (neurotrophic receptor tyrosine kinase 3): ISO from CTD PMID:21063030
- Ddx5: ISO from CTD PMID:22138541
- Cd55 (CD55 molecule (Cromer blood group)): ISO from CTD PMID:21063030
- Il10: ISO from CTD PMID:30579999 | treatment, IDA PMID:21665488
- Rasgrp1: ISO from CTD PMID:20864642
- Tmt1a: ISO from CTD PMID:20864642
- Cnr1: ISO from CTD PMID:20864642
- Cd226: ISO from CTD PMID:20864642
- Nr4a1: ISO from CTD PMID:22138541
- Tagln: ISO from CTD PMID:21063030
- Ccl11: IEP PMID:18595729; ISO from CTD PMID:30579999
- Lmod1 (leiomodin 1): ISO from CTD PMID:20864642
- Ido1: ISO from CTD PMID:21063030
- Bcl2l1: treatment, IDA PMID:25937801
- Cldn1: ISO from CTD PMID:20864642
- Acta2: ISO from CTD PMID:20864642
- Egr1: IEP PMID:23427178
- Scgb3a1: ISO from CTD PMID:21063030
- Plk1 (polo-like kinase 1): ISO PMID:18353325
- Igfbp1: ISO from CTD PMID:20864642
- Ghrh: ISO PMID:11163834
- Ptger2: ISO from CTD PMID:19407222
- Fam180a: ISO from CTD PMID:20864642
- Trh: ISO from CTD PMID:21063030
- Dnmt1: ISO PMID:21316665
- Cd36: ISO PMID:19606481
- Cxcl9: ISO from CTD PMID:30579999
- Olfm4: ISO from CTD PMID:21048224
- Ncoa6: ISO from CTD PMID:22138541
- Dcstamp: ISO from CTD PMID:20864642
- Hsd17b1: ISO from CTD PMID:18815356
- Enpp1 (ectonucleotide pyrophosphatase/phosphodiesterase 1): ISO from CTD PMID:20864642
- Thra: ISO from CTD PMID:22138541
- Fos (Fos proto-oncogene, AP-1 transcription factor subunit): ISO from CTD PMID:23284138
- Il15: ISO from CTD PMID:21063030
- Abcc4: ISO from CTD PMID:25446850
- Greb1: ISO from CTD PMID:23104006
- Ltf: ISO from CTD PMID:21063030
- Cyb5a (cytochrome b5 type A): ISO from CTD PMID:20864642
- C1r: ISO from CTD PMID:20864642
- RT1-Hb-ps1: ISO from CTD PMID:17956852
- Igf1: ISO from CTD PMID:21063030
- Nr2c1: ISO from CTD PMID:22138541
- Nefm (neurofilament medium chain): ISO from CTD PMID:20864642
- Prl: ISO from CTD PMID:11925390
- Igfbp6: ISO from CTD PMID:21063030
- Egfr (epidermal growth factor receptor): ISO from CTD PMID:21063030
- Ano4: ISO from CTD PMID:20864642
- Hdac2: ISO from CTD PMID:22138541 | treatment, IEP PMID:20884991
- Fgfr2: ISO PMID:17482184
- Txnip: ISO from CTD PMID:21063030
- Brd8: ISO from CTD PMID:22138541
- Bax: treatment, IDA PMID:23406865
- Rxfp1: ISO from CTD PMID:21063030
- Elavl1: ISO from CTD PMID:20889954
- Vegfa: IEP PMID:20056215
- Csf1: ISO PMID:22365076
- Cxcl14: ISO from CTD PMID:21063030
- Vcan: ISO from CTD PMID:21063030
- Ankrd1: ISO from CTD PMID:20864642
- RT1-Db1: severity, ISO PMID:20797713
- Hdac3: ISS from MouseDO
- Cpm: ISO from CTD PMID:20864642
- Tnfrsf1b: ISO PMID:21481092 | treatment, ISO PMID:21741153
- Il1r1: ISO from CTD PMID:20864642
- Tgfb2: ISO from CTD PMID:20864642
- Akr1c1: ISO from CTD PMID:21232532
- Bcl2: ISO PMID:17693084 | treatment, IDA PMID:23406865; IDA PMID:25937801
- Slc16a6 (solute carrier family 16, member 6): ISO from CTD PMID:20864642
- Dnmt3b: ISO PMID:17081533
- Nr3c2: ISO from CTD PMID:22138541
- Ccl5: IEP PMID:18595729
- Mylip: ISO from CTD PMID:20864642
- Itga2: ISO from CTD PMID:20864642
- Pax2: ISO from CTD PMID:22473392
- Nr5a1 (nuclear receptor subfamily 5, group A, member 1): ISO from CTD PMID:17519303
- Ptgs2: IMP PMID:20056215; ISO from CTD PMID:25446850 | treatment, IDA PMID:23406865
- Srd5a2: ISO from CTD PMID:21232532
- Arnt: ISO from CTD PMID:22138541
- Ncoa1: ISO from CTD PMID:22138541
- Selenop: ISO from CTD PMID:20864642
- Brip1: ISO from ClinVar PMID:22237106
- Nr1d2: ISO from CTD PMID:22138541
- Pla2g2a: ISO from CTD PMID:25446850
- Gper1: ISO PMID:22520060; ISO PMID:32152908
- Maob: ISO from CTD PMID:21063030
- Esr1: ISO PMID:16500359
- Cnih3: ISO from CTD PMID:20864642
- Rgs4: ISO from CTD PMID:20864642
- Nr3c1 (nuclear receptor subfamily 3, group C, member 1): ISO from CTD PMID:22138541
- Sell: IEP PMID:17845203
- Birc5: IMP PMID:18386577
- Srd5a1: ISO from CTD PMID:21232532
- Rasl11a: ISO from CTD PMID:20864642
- Pdgfb: ISO from ClinVar PMID:25741868
- Runx1: IEP PMID:17845203
- Ankh: ISO from CTD PMID:20864642
- Ebag9: ISO PMID:16112719
- Vip: ISO PMID:18928861
- Ccl22: ISO from CTD PMID:30579999
- Stc2: ISO from CTD PMID:20864642
- Ncor1: ISO from CTD PMID:22138541
- Gpx3: ISO from CTD PMID:20864642
- Fkbp5 (FKBP prolyl isomerase 5): ISO from CTD PMID:20864642
- Akr1b1: ISO from CTD PMID:25446850
- Ang: ISO PMID:14748845; ISO PMID:15236995
- Ifngr1: ISO from CTD PMID:21063030
- Klf9: ISO from CTD PMID:21063030
- Ptger4: ISO from CTD PMID:19407222
- Hs3st3b1: ISO from CTD PMID:20864642
- Prlr: ISO from CTD PMID:20864642
- Ptges: ISO PMID:17295901
- Abcc9 (ATP binding cassette subfamily C member 9): ISO from CTD PMID:20864642
- Akr1c2: ISO from CTD PMID:21232532
- Errfi1: ISO from CTD PMID:20864642
- Fmo2: ISO from CTD PMID:20864642
- Rorb: ISO from CTD PMID:20864642
- Lrrk2: ISO from CTD PMID:20864642
- Nr2f6: ISO from CTD PMID:22138541
- Kdr (kinase insert domain receptor): IEP PMID:20056215
- Cyp26a1: ISO from CTD PMID:21063030
- Mta2: ISO from CTD PMID:22138541
- Smpdl3a: ISO from CTD PMID:20864642
- Cfd: ISO from CTD PMID:21063030
- Arhgap28: ISO from CTD PMID:20864642
- Spink1: disease progression, ISO PMID:8988701
- Osr2: ISO from CTD PMID:20864642
- Pgr: IEP PMID:21166214; ISO PMID:16126772; ISO from CTD PMID:20864642
- Ctnnb1: ISO PMID:29462326
- Nr2f2: ISO from CTD PMID:22138541
- Cyp1a1: ISO PMID:18849443
- Ifng: ISO PMID:29477012
- Plxnc1 (plexin C1): ISO from CTD PMID:20864642
- Esr2: ISO PMID:15618247; ISO from CTD PMID:17625110
- Serpinf1: IEP PMID:22975116 | treatment, ISO PMID:23466670
- Gc: severity, ISO PMID:18334925
- Kras: ISO from CTD PMID:23284138; ISS from MouseDO
- Lamb1: ISO from CTD PMID:21063030
- Hbegf: ISO from CTD PMID:20864642
- Slc7a8: ISO from CTD PMID:20864642
- Dnmt3a: ISO PMID:17081533
- Ntrk1: ISO PMID:21385399
- Areg: ISO from CTD PMID:20864642
- Dicer1: ISO from CTD PMID:21063030
- Ihh: ISO from CTD PMID:21063030
- Dkk1: ISO from CTD PMID:21063030
- Akr1c3: ISO from CTD PMID:21232532
- Itgb1: ISO from CTD PMID:21063030
- Med1 (mediator complex subunit 1): ISO from CTD PMID:22138541
- Nrp1 (neuropilin 1): ISO from CTD PMID:21063030
- Tob1: ISO from CTD PMID:21063030
- Bmp7: ISO from CTD PMID:21063030
- Fbn1: ISO from CTD PMID:21063030
- Hdac1: ISO from CTD PMID:22138541
- Maoa: ISO from CTD PMID:21063030
- Impa2: ISO from CTD PMID:20864642
- Klf13: ISO from CTD PMID:21063030
- Med14: ISO from CTD PMID:22138541
- Hsd17b2: ISO from CTD PMID:18815356
- Pappa: ISO from CTD PMID:21063030
- Ezh2: treatment, IMP PMID:32651901
- Sparcl1: ISO from CTD PMID:20864642
- Ust: ISO from CTD PMID:20864642
- Cops2: ISO from CTD PMID:22138541
- Med17 (mediator complex subunit 17): ISO from CTD PMID:22138541
- Itgb3bp: ISO from CTD PMID:22138541
- Vav1: IEP PMID:17845203
- Suclg2: ISO from CTD PMID:23284138
- Foxp3: severity, ISO PMID:22541024
- Rbpj: ISO from CTD PMID:22138541
- Slc1a1: ISO from CTD PMID:21063030
- Dusp1 (dual specificity phosphatase 1): ISO from CTD PMID:21063030
- Med4: ISO from CTD PMID:22138541
- Med16: ISO from CTD PMID:22138541
- Sulf2 (sulfatase 2): ISO from CTD PMID:20864642
- Mdk: ISO PMID:15734764
- Slc40a1 (solute carrier family 40 member 1): ISO from CTD PMID:20864642
- Sst: ISO from CTD PMID:21063030
- Fbln1: ISO from CTD PMID:20864642
- Il7r: ISO from CTD PMID:20864642
- Ndnf: ISO from CTD PMID:20864642
- Lyn: IEP PMID:17845203
- Slc20a1: ISO from CTD PMID:20864642
- Depp1 (DEPP autophagy regulator 1): ISO from CTD PMID:20864642
- Rarb: ISO from CTD PMID:22138541
- Nedd4l: ISO from CTD PMID:20864642
- Cyp19a1: IMP PMID:23406865; ISO from CTD PMID:18815356; ISO PMID:8550748
- Cryba1: ISO from ClinVar PMID:11006214
- Mmp2: IEP PMID:20056200
- Nr2c2: ISO from CTD PMID:22138541
- Mir21: ISO from CTD PMID:21063030
- Ccne2: ISO from CTD PMID:20864642
- Tacstd2: ISO from CTD PMID:20864642
- Ptgfr: ISO from CTD PMID:25446850
- Pkd1: ISO from ClinVar PMID:25741868
- Tnf: IEP PMID:23427178; ISO from ClinVar PMID:12759288 | treatment, IDA PMID:21741153
- Mapk8: ISO PMID:25207642
- Dio2: ISO from CTD PMID:21063030
- Ccl2: ISO PMID:15005786
- Abi3bp: ISO from CTD PMID:20864642
- Mta1: ISO from CTD PMID:22138541
- Nfkbia: IEP PMID:23954358

Shown not to apply (2):
- Ar (androgen receptor)
- Fgfr2 : no association, ISO PMID:18285324
